# ADAMTS19 human tf ARCHS4 coexpression

Organism: Homo sapiens
Source: Enrichr library ARCHS4 TFs Coexp
Set type: genes whose expression correlates most with the named gene across public RNA-seq samples
Resource: http://amp.pharm.mssm.edu/archs4

Genes (299):
CKS1B, PSMA2, IPO5, OR7E12P, BCAT1, CCNG1, FZD7, ARID3B, GFPT2, RPL22P18, FKBP3, CENPU, PSMD14, MSH6, ESRP1, SERBP1, GABRB3, PAK1IP1, BAG4, CBX2, FBN3, SEM1, VASH2, SYT6, ZNF813,
CRIP3, CRIPTO, ZIC2, TGIF2, CFAP95, RAN, NASP, IDH1, DEPDC1B, RRAS2, NPM1, RP11-576C2.1, SLC16A1, WDHD1, NUDT15, AASS, SLC25A13, PSAT1, PTPN13, SEC11A, PHGDH, STK26, RCOR2, METAP2, SKIL,
PSMA4, ZNF121, ALDH7A1, RP11-277E18.2, RP11-255H23.2, SNRPG, RBPMS2, ZNF738, SARNP, ZFP42, ATIC, SET, SALL2, ROR1, TMEM64, KNOP1, DHX33, FRAS1, L1TD1, PSIP1, RIF1, NOP10, CRIPTO3, PUS7, SMARCC1,
PHC1, POU5F1, BEND3, NFE2L3, DPPA4, TERF1, GGCT, GINS1, VRTN, PODXL, HTR7, PIMREG, RBPMS, SEPHS1, ADGRL2, NAP1L1, CDC123, SSB, CLN8, PRKCI, NLGN4X, RCC2, MRPL32, LRRN1, LARGE2,
MTA3, SAE1, UGT3A2, SALL4, XAGE3, SLC2A3, GPC4, USP32, WDR75, TRIM71, POU5F1B, TIMCC, ZMYND8, ERVMER34-1, XAGE2, SPTSSB, AHCY, RTRAF, NR6A1, LARS1, LSM3, MSX2, PSMD6, CYP2S1, FGFR2,
ZNF732, WDCP, PFDN4, IGF2BP3, SKA3, NUDT21, NRAS, ABHD12B, WWC2, ZNF532, N4BP3, CCNB1IP1, HNRNPA2B1, CSDE1, PIK3C2A, TRIM24, RASL11B, PSMA3, BMPR1A, CDC6, AIF1L, IGF2BP1, MYH10, SLIRP, LIN28A,
DCAF13, PRDM14, JPT2, NANOG, POLR3G, NSD1, MSH2, HELLS, HAUS1, SFRP1, ESF1, C13orf42, TRIM37, CBS, XRCC5, UGP2, JADE1, LARP7, CHEK1, PSMB5, PARP1, FREM2, MND1, CCNC, EIF4E,
ZNF281, RRP15, ACVR2B, CENPN, PARPBP, HMGB1, PRPF40A, MAD2L2, KLHDC7A, LOC102724560, MEX3D, ANOS1, SIGLEC6, DCPH1, IARS1, SSBP1, HSP90AB1, ABRACL, SYNCRIP, SLC39A10, YAP1, LDHB, CDYL, PAWR, TENT5B,
SNRPD1, G3BP1, HHLA1, ADH5, CSE1L, MGST1, FGFR1, POU2F1, SEMA6A, DNMT3B, DDX18, CHML, PRDX1, CNMD, RPS6KB1, LAPTM4B, PAICS, H2AZ1, MDK, FOXD3, CECR2, BRIP1, RP11-240B13.2, LIN28B, POMP,
ADNP2, NLN, EXTL2, GULP1, ZIC5, CDH1, TMEM97, HLA-DPB2, CEBPZ, NUCKS1, SUPT16H, FXR1, EIF1AX, GCSH, TJP1, AK4, CYCSP35, GJA1, PUM3, MAD2L1, TET1, CD24, EEF1E1, CTBP2, CXADR,
NKX1-2, CDC25A, SP6, JARID2, SFRP2, CHST4, TIMELESS, ZSCAN10, PTMA, PPAT, HSPE1, HMGB3, GLDC, SMPDL3B, ZNF217, F11R, SNRPN, SNRPE, GPR176, SC5D, ANKRD18CP, SNRPF, TCF7L1, HSPD1, CGNL1,
NFYB, QSER1, ZIC3, SLC7A3, RP11-486M3.3, MIS18A, HNRNPA1, PRTG, TGIF1, SLC38A1, CACHD1, GMNN, DCP2, TEAD2, DNMT3A, SINHCAF, RPL39L, CLDN6, APELA, AP1M2, TMTC3, LRRK1, EPHA1, SUMO1
